GO term: regulation of juvenile hormone biosynthetic process
Species: Drosophila melanogaster
Database: Gene Ontology annotations
Description: Any process that modulates the frequency, rate or extent of the chemical reactions and pathways resulting in the formation of juvenile hormone.
Identifier: GO:0007557
Synonyms: regulation of juvenile hormone anabolism; regulation of juvenile hormone biosynthesis; regulation of juvenile hormone formation; regulation of juvenile hormone synthesis
Parent terms: is a regulation of isoprenoid metabolic process; is a regulation of hormone biosynthetic process; is a regulation of lipid biosynthetic process
Regulates: regulates juvenile hormone biosynthetic process
Child terms with annotated genes: negative regulation of juvenile hormone biosynthetic process (3)
Aspect: biological process
Evidence codes: TAS traceable author statement

Genes annotated directly (1):
- SP (Sex Peptide): involved in, TAS PMID:14504657

Further genes annotated to more specific terms (3):
AstA, AstC, Mip
